Gene list: YT
Species: Homo sapiens
Database: Harmonizome dataset COSMIC Cell Line Gene CNV Profiles
Description: Human T/NK cell leukemia cell line, established from the pericardial fluid of a 15-year-old man with acute lymphoblastic leukemia (ALL) at relapse (with accompanying thymoma) in 1983. (BRENDA Tissue and Enzyme Source Ontology, BTO_0005228)
Set type: cell line
Association: gene-cell line associations by copy number variation of gene across cell lines
Measurement: copy number variation by microarray

High copy number (40):
MIR22, PRPF8, SMYD4, SLC43A2, RPA1, TLCD2, SERPINF1, SERPINF2, SCARF1, RILP, WDR81, MIR22HG, MIR3183, TIMM22, TRARG1, MYO1C, IRF4, NXN, BHLHA9, CRK, INPP5K, PITPNA, PITPNA-AS1, SERPINB6, YWHAE,
HUS1B, SERPINB9, SERPINB1, MYLK4, WRNIP1, MIR4645, LINC01600, EXOC2, GMDS, FOXC1, FOXF2, FOXQ1, LOC285768, ABR, DUSP22

Low copy number (4):
- IRF8 (interferon regulatory factor 8)
- FCGR2B (Fc gamma receptor IIb)
- CFHR3 (complement factor H related 3)
- CFHR1 (complement factor H related 1)
